# AT1G36060 binding targets

Organism: Arabidopsis thaliana
Source: Plant Cistrome DAP-seq (O'Malley et al. 2016)
Assay: DAP-seq on native, methylated leaf genomic DNA
Peaks: 673
Target rule: peak summit from 1,000 bp upstream to 200 bp downstream of the gene start

Genes with a peak near their start (275):
AT1G36095, ATZW10, PIP1A, AT5G35830, AT3G25880, AT1G61575, AT1G62490, AT1G03520, AT4G38140, AT2G01023, AT1G54420, XIB, AT1G01471, GAUT15, AT3G44140, MUR3, ACR7, LHCB2.2, AT3G59052, RPE, HPR3, AT2G42320, WOX13, BSK7, DHS1,
TOP3A, AGF1, AT1G54260, AT2G01680, ENODL16, AT4G38401, AT1G02180, ETFBETA, AT3G01060, AT3G22540, AT3G26130, AT3G48550, NG1, AT2G30830, AT3G27630, PGL34, AT1G62010, AT5G38720, AT5G11580, AT4G30040, AT1G27210, sks3, AT2G10602, ATRER1C1, AT3G28330,
XIF, MKK5, AT3G27640, AT5G01170, AT2G34970, DGR2, AFH1, AT3G50682, HAP6, NIMIN-2, BT3, AT4G26040, HD1, HSF1, AT3G28321, RHD3, AT5G62200, EXLA2, AT3G10526, PQL3, AT5G53260, PERK14, AT2G45161, AT2G29520, AT3G10060,
AT5G67020, AT3G10986, AT4G01410, AT5G39940, AT5G13030, AT1G66235, AT1G11930, AT2G22270, AT5G54210, SS3, ERD3, AT3G19630, GIK, MYB120, AT2G33550, LKP2, AT5G27980, AT3G48460, PHS1, GulLO1, AT2G02061, AT1G72530, AT2G21130, EMB2730, AT1G05136,
AT3G11591, ATMAP4K ALPHA1, RLK902, AT5G65300, AT1G53705, AT1G25320, AT5G38820, PRS3, AT3G25990, AT2G19410, AT1G32290, HXK2, AT5G47090, AT4G33660, PGPS2, AT1G14930, AT5G61412, AT1G66870, AT5G52970, AT4G09649, Tic20-I, AT1G15825, AT1G71180, AT5G42635, AT1G77880,
EMB2795, ERF53, AT1G14590, SYP61, AT1G48590, DEAR3, QUA1, AT5G50830, PDC3, AT5G57310, ADS2, AT2G28085, PAP25, SCO3, HKL3, FRS2, E2F3, CINV1, AT2G25130, LBD11, CKB1, CAT5, RTFL9, PPOX, NAC089,
HVA22D, AFP2, AT1G04945, AT3G13880, AT1G64618, AT4G39795, AT1G04930, AT3G09980, AT1G71530, VLN3, AT3G01210, ATPD, AT1G02190, AT1G15830, AT1G78040, AT2G13440, AT4G38410, PAO3, ERF11, MYB97, CSI1, BON2, AT2G41760, AT5G60460, AT4G37700,
CHX21, AT3G20390, DHAR3, AT2G01970, ATS, AT3G19920, AT2G01790, AT5G05240, AT5G14450, SLK1, PYL7, GLIP6, AT4G17760, AtIPCS3, LEA14, AT3G50140, AT5G14440, AT1G55160, HVA22E, PTAC13, FTRA1, AT3G13840, AT2G31940, PRX52, UPL2,
AT2G40760, ROF1, AT1G55630, PRHA, AT3G14480, RBL3, MSL3, AT3G09430, EMB1674, AT1G29470, LHCB6, AT1G75710, AT1G77680, EML3, AT3G21215, AT3G15251, AT2G05590, MCT2, AT3G09410, AT5G12100, AT1G72240, PFK5, sks4, NP3, ARPN,
HDA9, AT1G36150, AT2G01480, AT3G61420, PRA1.G1, AKRP, CESA1, AT3G03270, AT5G51440, DPA4, MTHFR2, AT3G24600, LRL3, AT4G01400, AT5G57300, AT4G21140, AMR1, ABCG5, GRX480, AT4G38405, AT5G38730, AT4G36510, AT3G41979, AT5G17070, SOL1,
ABCB1, AT2G25760, AT5G58020, AT5G02870, AT5G58210, GSTU6, OMR1, COL4, EYE, OPR2, PDV1, CAK4, AT5G01881, NTT, AT3G44950, MGT4, BETA-VPE, AT5G66060, AT5G03030, OFP12, AT2G45620, AT3G07340, AT1G47497, AT3G60980, GH9B8

Family: AP2EREBP
Product: Integrase-type DNA-binding superfamily protein
GEO sample: GSM1925036
